Organism: Xenopus laevis
Source: Gene Ontology annotations
Aspect: biological process
Evidence codes: IEA electronic annotation; ISS sequence or structural similarity

Genes annotated directly (2):
- mindy3.S (MINDY lysine 48 deubiquitinase 3 S homeolog): acts upstream of or within, IEA
- mindy4.L (MINDY lysine 48 deubiquitinase 4 L homeolog): acts upstream of or within, IEA

Genes annotated directly: acts upstream of or within, ISS (5):
- bap1.L (BRCA1 associated deubiquitinase 1 L homeolog)
- otud5.S (OTU deubiquitinase 5 S homeolog)
- yod1.L (YOD1 deubiquitinase L homeolog)
- usp20.L (ubiquitin specific peptidase 20 L homeolog)
- otud5.L (OTU deubiquitinase 5 L homeolog)

GO term: protein K48-linked deubiquitination
A protein deubiquitination process in which a K48-linked ubiquitin chain, i.e. a polymer of ubiquitin formed by linkages between lysine residues at position 48 of the ubiquitin monomers, is removed from a protein.
Identifier: GO:0071108
Parent terms: is a protein deubiquitination
